Organism: Homo sapiens
Source: Probes & Drugs

Targets (6):
- APH1A (aph-1A gamma-secretase subunit): biochemical pActivity 7.92; cellular pActivity 7.92
- APH1B (aph-1B gamma-secretase subunit): biochemical pActivity 7.92; cellular pActivity 7.92
- NCSTN (nicastrin): biochemical pActivity 7.92; cellular pActivity 7.92
- PSEN1 (presenilin 1): biochemical pActivity 7.92; cellular pActivity 7.92
- PSEN2 (presenilin 2): biochemical pActivity 7.92; cellular pActivity 7.92
- PSENEN (presenilin enhancer, gamma-secretase subunit): biochemical pActivity 7.92; cellular pActivity 7.92

Compound: BMS 299897
